# sulfite oxidase deficiency due to molybdenum cofactor deficiency

Organism: Homo sapiens
Source: GenCC gene-disease validity submissions

Genes (1):
- MOCS3 (molybdenum cofactor synthesis 3): moderate (autosomal recessive, PanelApp Australia) PMID:28544736 PMID:33897766

Identifier: MONDO:0020480
